Structure: OLQsoDR
Species: Caenorhabditis elegans
Database: WormBase anatomy annotations
Description: Quadrant outer labial socket
Identifier: WBbt:0004425
Parent terms: is a OL socket cell; part of anterior ganglion (post); part of OL quadrant dorsal right sensillum

Genes expressed here (5):
- dpy-31 (Zinc metalloproteinase dpy-31): WBPaper00035910
- itx-1 (InTestinal NeureXin-like): WBPaper00037763
- lev-8 (AcetylCholine Receptor): WBPaper00025035
- pnc-1 (nicotinamidase): WBPaper00045161
- ptr-10 (SSD domain-containing protein): WBPaper00031917

Genes expressed here: WBPaper00034741 (4):
inx-12, inx-13, inx-5, unc-7

Genes expressed here: uncertain, WBPaper00028754 (10):
- grd-16 (Ground-like domain-containing protein)
- grd-8 (Ground-like domain-containing protein)
- grl-1 (Ground-like domain-containing protein)
- grl-13 (Ground-like domain-containing protein)
- grl-17 (Ground-like domain-containing protein)
- grl-18 (Ground-like domain-containing protein)
- grl-2 (Ground-like domain-containing protein)
- grl-29 (Ground-like domain-containing protein)
- grl-6 (Ground-like domain-containing protein)
- grl-8 (Ground-like domain-containing protein)
